Lnc-ATG9B-4
Homo sapiens, LncTarD

Positively regulated targets (1):
- CDK5 (cyclin dependent kinase 5): Hepatocellular carcinoma, cell proliferation(+);cell migration(+);cancer progression(+); PMID 33023330
